positive regulation of natural killer cell degranulation
Rattus norvegicus, Gene Ontology annotations

Any process that activates or increases the frequency, rate or extent of natural killer cell degranulation.

Identifier: GO:0043323
Synonyms: positive regulation of natural killer cell granule exocytosis; positive regulation of NK cell degranulation; positive regulation of NK cell granule exocytosis; up regulation of natural killer cell degranulation; up-regulation of natural killer cell degranulation; upregulation of natural killer cell degranulation
Parent terms: is a positive regulation of leukocyte degranulation; is a regulation of natural killer cell degranulation; is a positive regulation of natural killer cell mediated cytotoxicity
Regulates: positively regulates natural killer cell degranulation
Aspect: biological process
Evidence codes: IEA electronic annotation; ISO sequence orthology

Genes annotated directly (1):
- Ap1g1 (adaptor related protein complex 1 subunit gamma 1): involved in, IEA; ISO

Genes annotated directly: involved in, ISO (4):
Klrc2 Lamp1 Cd160 RT1-CE5
